# positive regulation of IP-10 production (GO:0071660)

Organism: Homo sapiens
Source: miEAA, GO Annotations indirect mature

microRNAs (87):
hsa-miR-548f-5p, hsa-miR-106a-5p, hsa-miR-1178-5p, hsa-miR-4755-3p, hsa-miR-4435, hsa-miR-519c-3p, hsa-miR-3153, hsa-miR-19b-3p, hsa-miR-6733-5p, hsa-miR-6741-3p, hsa-miR-483-5p, hsa-miR-106b-5p, hsa-miR-519d-3p, hsa-miR-4772-3p, hsa-miR-1182, hsa-miR-4284, hsa-miR-130b-3p, hsa-miR-17-5p, hsa-miR-1324, hsa-miR-3666, hsa-miR-4684-5p, hsa-miR-3613-3p, hsa-miR-6797-5p, hsa-miR-6858-3p, hsa-miR-20b-5p,
hsa-miR-454-3p, hsa-miR-4786-5p, hsa-miR-92a-3p, hsa-miR-10a-5p, hsa-miR-1304-3p, hsa-miR-6832-5p, hsa-miR-6785-5p, hsa-miR-198, hsa-miR-575, hsa-miR-193a-5p, hsa-miR-3187-3p, hsa-miR-149-3p, hsa-miR-519a-3p, hsa-miR-519b-3p, hsa-miR-548aj-5p, hsa-miR-1249-5p, hsa-miR-301b-3p, hsa-miR-548s, hsa-miR-4676-5p, hsa-miR-193b-5p, hsa-miR-6865-3p, hsa-miR-6802-3p, hsa-miR-155-5p, hsa-miR-548x-5p, hsa-miR-6883-5p,
hsa-miR-526b-3p, hsa-miR-3620-3p, hsa-miR-5693, hsa-miR-4295, hsa-miR-744-3p, hsa-miR-93-5p, hsa-miR-5584-5p, hsa-miR-10b-5p, hsa-miR-548n, hsa-miR-891a-3p, hsa-miR-588, hsa-miR-301a-3p, hsa-miR-19a-3p, hsa-miR-1303, hsa-miR-6739-5p, hsa-miR-6890-3p, hsa-miR-3135b, hsa-miR-374c-5p, hsa-miR-130a-3p, hsa-miR-6825-5p, hsa-miR-548g-5p, hsa-miR-4695-5p, hsa-miR-1251-3p, hsa-miR-186-5p, hsa-miR-3652,
hsa-miR-548aw, hsa-miR-6501-5p, hsa-miR-4423-5p, hsa-miR-4662a-5p, hsa-miR-655-3p, hsa-miR-4430, hsa-miR-431-5p, hsa-miR-583, hsa-miR-4728-5p, hsa-miR-1307-3p, hsa-miR-20a-5p, hsa-miR-1468-3p
